Cell type: Peripheral blood mononuclear cell (PBMC), Blood, Pancreatic Ductal Adenocarcinoma
Species: Homo sapiens
Database: CellMarker 2.0
Cell Ontology: CL:2000001
Papers: CD202 promotes immunosuppression in the pancreatic tumor microenvironment. Journal for immunotherapy of cancer 2020 (PMID 32581043)
Tissue: Blood
Condition: Pancreatic Ductal Adenocarcinoma

Marker genes (3):
- CD33 (CD33 molecule): experiment (PMID 32581043)
- HLA-DR: experiment (PMID 32581043)
- ITGAM (integrin subunit alpha M): experiment (PMID 32581043)
